Organism: Mus musculus
Source: TFLink, small- and large-scale evidence (part 4 of 4)

Targets, continued:
Pkm, Kcnt2, Ltv1, Tram2, Cdh5, Zbtb12, Lrrc75a, Snurf, Wdfy1, Zfp362, Sorcs1, Tmem131l, Rtn4rl2, Nab2, Zfp879, Usp14, Ccdc80, Rpl7a, Pdf, Marf1, Sh3rf2, Ddt, Elovl2, Stx2, Pgap2,
Il17rc, Usp3, Tmem68, Cited1, Lmbr1, Fbl, 3300002I08Rik, Mta1, Sirt7, Cpne1, Hccs, Spns1, Gtf3a, Lca5l, Zfp493, Btk, Nes, Ecscr, Zfp40, 4933424G06Rik, Cd14, Ptrh2, Brap, Camkk2, Klhdc2,
Fam222b, Plcb2, Cops8, Dhrs13, Inpp1, Ssbp3, Nup155, Prr14, Hibadh, Card19, Fgd6, Pdcd6ip, Pet117, Irf2, Atp5if1, Isca1, Psen2, Cep44, Mrpl9, Amz1, Spata20, B4galnt1, Neu1, Nfx1, Mad1l1,
C730034F03Rik, Egfr, Nat8f1, Rab3il1, Cdt1, Tbrg4, Chst15, Kctd18, Tomm40, Foxk2, Apbb1, Pdcd5, Parp6, Ddah2, Bacc1, Ezr, Zfp827, Acaa1a, Stc2, Xrcc6, Ppp1r14a, Gm20517, Vat1, A930033H14Rik, Igfbp5,
Ptpn23, Plekha7, Tomm7, Prkaa1, Prpf38b, Arhgef40, Immp1l, Hey2, Frmd8, Katna1, Tmem179b, Mrpl57, Ppie, Itga2b, Borcs8, Dolk, Zpbp2, Deptor, Ttc9, Adprm, Rpl28, Nipbl, Bicc1, Tab2, Praf2,
Pex5l, Rictor, Ube2c, Ankle2, Slc9a2, Fem1a, Atr, Txnl4b, Cldnd1, Mme, AU041133, Fam124b, Dbf4, Neu3, Rc3h1, Dtx2, Ankrd17, Fem1b, Rab5if, Zfand1, Phkg2, Gatb, Slc9a1, Efcab3, Atp6ap2,
Kcna3, Rfxap, Ddx24, F8a, Aff2, Cdk20, Hic1, Tnfrsf26, Nmnat3, Rnft2, Myo9b, Commd3, 3110001I22Rik, Pus7l, Pon2, Flrt2, 4930523C07Rik, Eno3, Zfp251, Arhgap26, Ppp4r2, Dync1i2, Rtf2, Pspc1, Runx2,
Sulf1, Mrpl36, Ctdnep1, Abcc5, Ocln, Xpo4, Pf4, Ubald2, Fbxo25, Sap30l, Setd2, Otub2, B4galt7, Zfp397, Kbtbd6, Tob2, Pax5, Dhrs4, Agap1, Herc1, Cenpw, Sec11a, Scly, Arhgef5, Jph1,
Cimap1b, Ece2, Nle1, Uqcr10, Akr1c12, Isoc2b, Cdadc1, Pdrg1, Foxs1, Map3k11, Zc3h11a, Gpr37, Osbp2, Edrf1, Ptprs, Pon3, Lpp, Arfgap2, Qtgal, Pfkfb3, Zfp456, Epb41l4b, Mpp7, Stag2, Atp6v0a1,
Zfp65, Tpst2, Rbx1, Bzw2, Elovl7, Cebpz, Acad12, Capza2, Ank1, Phykpl, Ccl2, Cys1, Prickle3, Cbx4, Azin1, Ints7, Ppp1r10, Zfp945, Prpf19, Flvcr2, Trappc10, Pik3ca, Minpp1, Cd300ld3, Nlgn2,
Chst3, Gon4l, Ddx54, Apip, Rpl37a, Tppp3, Mpst, Gtf2e1, Fuca1, Asnsd1, Anp32a, Ache, Krt88, Blvrb, Hmgn1, Ntng2, Chadl, Pigx, Aftph, Acadsb, Gm43720, Mapkapk5, Ttc39b, Vwa5b2, Mitd1,
Tpmt, Stx3, Cfap210, Tgs1, Tyro3, Rest, Tmem9b, Rnf139, Cmbl, Stx4a, Hdhd3, Myh10, Noto, Sgta, Fbxl20, Ccdc66, S100a10, Rbm12b1, Lin28a, Lhpp, Dclk1, Zfp267, Tinf2, Cyth4, Ddc,
Tmem45a, Hspa1a, Dedd2, Gpx1, Gulp1, Ptk7, Vmac, Mroh1, Sox7, Rnd1, Pttg1ip, Canx, Hsd3b7, Dna2, Trdn, Sfr1, Col4a1, Vopp1, Dusp23, Mcts2, Slc39a10, Nfe2l2, Tmem41b, Jam2, Steap3,
Ctr9, Arhgap31, Eif3e, Mrgbp, Gucy1a2, Msl3l2, Wdr25, Zfp182, Zfp943, Afg1l, Phospho1, Rps23, Wdr19, Nck2, Tmem131, Dpyd, Sppl2b, Ncbp3, Ccndbp1, Dnai2, Arhgef18, Rab44, Mims1, Adck5, Ppm1a,
Pacsin3, Rilpl1, Atg12, Gm20708, Xbp1, Abcg1, Fpgs, Prdx4, 4933427D06Rik, Mmp19, Yaf2, Pea15a, Hvcn1, Fyb1, Nanp, Luc7l2, Tnfaip8l1, Ubr5, Prdx1, Slfn9, Slc72a1, Erc1, Pcsk6, Gm3625, D630045J12Rik,
Mfap4, Atxn7l3b, Tnr, Colec12, Pramel12, Dusp11, Synj2bp, Thyn1, Mef2d, Rps15, Kidins220, Ptbp3, Rab3gap2, Acvrl1, Btnl9, Mppe1, Sema6c, Zfp641, Ranbp2, B4galt1, Rabgap1, Pim3, Pfkfb2, Mamstr, Pole4,
Pdgfra, Hmga1, Gfm1, Cntrob, Ostm1, Maoa, Nkiras2, P4hb, Mterf1a, Mrpl50, Mbnl3, Foxo6, Hirip3, Suv39h1, Cbx7, Lrrtm3, Chchd2l2, Ppfibp1, Bcl2l12, Pnrc1, Cald1, Inka2, Cpped1, Polr2i, Pop7,
Chd1l, Ro60, Gm10308, Snx1, Smarce1, Vwc2l, Herc3, Lsm6, Seh1l, Rbm27, Maskbp3, Tor1aip1, Thbs1, Cdc42bpa, Cds2, Exoc2, Hcfc2, Phf13, Tmem165, Gm5475, Rab11fip3, M6pr, Gab3, Slc25a36, Ankrd13d,
Cfap91, Eif4ebp1, Smap2, Tgm2, Chm, Plek2, Grhl2, Nicn1, Mosmo, Sik3, Pacs2, Kank1, Lrrk1, Tie1, Gng13, Rexo1, Grhpr, Guf1, Ago2, Pcnx4, Lrwd1, Wipf2, Selenok, 6820408C15Rik, Sorbs2,
Fancm, Fut4, Rgmb, Auh, Wls, Dsn1, St8sia6, Sbno2, Wnt7a, Chd8, Rps6ka3, Ndc1, Mvb12a, Vav2, Phlpp1, Rbm5, Pnkp, Slc15a3, Ptp4a3, Ppp1r12b, Hilpda, Dock10, Sat1, Pde4b, Zbtb11,
Orm2, Atg101, Ncf2, Foxj1, Ric8b, Tcf3, Pacrg, Espl1, Eif1, Maco1, Nim1k, Slc35f5, Snx11, Crtc1, Tbc1d19, Rpp30, Jup, Hmgcl, Bub1b, Nostrin, Spty2d1, Piwil4, Vstm5, Cygb, Gemin6,
Gm2956, Vegfb, Xrcc5, Trpt1, Chmp1a, Cks2, Slc22a17, Kif17, Sar1b, Noazfp, Ctsf, Dennd3, Slc35b3, Tnfaip1, Fam8a1, Mtnd2, Oplah, Ypel3, Cplane1, Gm28038, Lamc3, Synpo, Bloc1s1, Czib, Usp10,
Hivep1, Gck, Klf11, Cdkn2a, Map2k5, Tmed3, Ppm1l, Capn5, Kmt2b, Zfp462, Nfkbil1, Trappc6b, Rcbtb2, Lrrc8d, Fbxo6, Rrbp1, Mrps10, Pus3, Mcm3ap, Mpo, Selenoo, Myo9a, Pdia3, Xkr5, Rpl7l1,
Bcl2l1, Dffa, Oaz1, Dbnl, Nme7, Ranbp1, Slc17a5, H2-T10, Akap13, Trim30a, Commd6, Ddx3y, Ubxn2a, Slc7a6os, Kcnmb4, Bcl7b, Hnrnpab, Fgd3, Gab1, Baz2b, Ppp1r14b, Stk16, Sumo1, Surf1, Per3,
Gzf1, Syce3, Vcpip1, 3110070M22Rik, Tsfm, Atp11b, Plk3, Ap4s1, Cd59a, Nmrk2, Rnaset2a, G6pdx, Lrriq4, Ivd, Gm2897, Nacc1, Scnn1g, Acaa2, Cd86, Zfp235, E2f7, Adad2, Dhx8, H2ac10, Ptpn7,
Sh3bgrl3, Mbtps2, Arhgap12, Prpf6, G2e3, Tubgcp2, Tmem19, Ncbp2, Nagk, Drc3, Mmp17, Gstp2, Ficd, Acbd4, Nol3, Ppm1k, H2-T22, Ifnlr1, Unkl, Rab9, Mybpc2, Igfbp7, Bbx, Mlxipl, Timm29,
Vpreb1a, Tspyl2, Impa1, Adam15, Bean1, Slc38a2, Samd15, Dnaja2, H2bc7, Mrps5, Tada2a, Wac, Trim69, Gcc2, Mdc1, Med4, Bloc1s3, Cldn5, Acot9, Nubp1, Pex11b, Atp1b1, Abcc10, Asphd1, Lpin2,
Eif2s3y, Cyp7b1, Zfp566, Irgm2, Arsa, Ilf2, Anxa2, P4htm, Aldh7a1, Fzr1, Ccdc171, Stard3nl, Zfp189, Plrg1, Gnl1, Tnfrsf11b, Rpap2, Cfap44, Afg3l1, Fam169a, Fam161a, Kcnh4, Wdr90, Tmem116, Mrps2,
Tatdn2, Skic3, Unc45b, Plekhg1, Abcg2, Lin7b, Atpaf1, Pycr3, Acot1, Pdcd11, Chn1, Ubac2, Nus1, N4bp3, Cd55b, Acad11, Zdhhc18, Rhbdl2, Prrc2a, Fbxo32, A4galt, Alcam, Cln5, Nrep, Smg7,
Inpp4a, Zfp866, Msh6, Bms1, Dmpk, Pomk, Lsmem1, Klhdc8b, Plekhg2, Arcn1, Serinc3, Zbed6, Alpk3, Ttc1, Mlst8, Meis3, Slc22a4, Mcidas, Selenow, Git1, Zfp429, Ep400, Slc24a4, Znhit1, Snta1,
Armc12, Tlcd5, Xirp1, Recql5, Ckmt2, Spata17, Pnkd, Ints6, Hspa2, Zscan29, Cyp39a1, Ankrd26, Kcnk3, Pfn4, Xpo6, Fdps, Pycr1, Psph, Mettl2, Gm9978, Adcy4, Kalrn, Mrnip, Tuft1, Rab31,
Ubr2, Bend7, Pars2, Fibcd1, Scn5a, Ppfia3, Chrna1, Taf4b, Pias2, Pex16, Calcoco1, Trim46, AI987944, Mob2, Tgif2, Prrc1, Nectin1, Jmjd7, Flnc, Mdh1, Ankra2, Nsd2, Jrkl, Pdp2, Scap,
Polr2h, Wdr48, Krr1, Slc2a9, Zmym4, Fkbp5, Jade3, Fam76b, Rsrc2, 4930524J08Rik, Klf3, Cpne3, Plcd1, Adam19, Mindy4, Zfp384, Mrpl14, Mphosph10, Ccz1, Kctd8, Asb6, Nploc4, Nufip2, C1ql2, Fhdc1,
Snrnp200, Kcnd2, Wdr44, Lrrc14, Gucd1, Tmbim6, Fam227b, Xaf1, Nup153, Tomm40l, Gba1, Ism2, Alg14, Ik, Lonp2, Rwdd2b, Mst1r, Scand1, Haus7, Yes1, Ppp1ca, Foxj3, Mcm3, Zfp984, Gm8206,
Tspo2, Immt, Ulbp1, Mylk3, Atpaf2, Vstm4, Prcd, Afap1l2, Rpl15, Mettl6, Fgfr3, Fhod3, Dhx40, Zmynd12, Tnfrsf21, Cd72, Taok2, Nherf2, Cdkn2d, Man2a1, Tha1, Vipas39, Arl14ep, Memo1, Zdhhc3,
Susd3, Zfp994, Lrrfip2, Mark3, Trmt5, Fbxw9, Zfp942, Rpl37, Cog8, Cln6, Vps35, Parl, Scamp4, Ralgds, Ap1b1, Mcrip2, Cbx1, Prcc, Abca17, Syne1, Scamp5, Atp5f1a, Etv5, Timm9, Prpf18,
Sac3d1, Mccc2, Scfd1, Samd12, P2rx5, Pcmt1, Dmap1, Tfap2c, Cgas, Nckap1l, Mreg, Ppp1r11, Mutyh, Efhc1, Gm11146, Mydgf, Filip1l, Sos1, Hmbox1, Cetn3, Bbc3, Trib1, 1700001O22Rik, Cops7a, Gm11042,
Homer3, Irf4, Rbmx, Zfp740, Spef1, Rasa1, Cnnm2, Cadm4, St8sia4, Zc3h12d, Ntaq1, Gramd2a, Ppargc1a, Emilin2, H2ac12, Erbb3, Ogfod2, Yju2, Sox8, Acox3, Chuk, Dppa5a, Diaph1, Ms4a6d, Gpr35,
Siglec5, Gm14443, Ophn1, Vps26c, Gdf6, Wwox, Klf16, Tnnc1, Ufsp2, Fbxl4, Lrig2, Hcn4, Atf2, Tbl2, Lars2, Sh3yl1, Ssc5d, Rnpepl1, Tbc1d9, Cdsn, Supt6, Camkmt, Abhd11, Ankrd60, Arsb,
Tap1, Lrrcc1, Map10, Armh3, Tlnrd1, Dnajc2, Ms4a6b, Rgs10, Nfe2l3, Itpkc, Sh3bgrl, Rab13, Daglb, Zfp629, Pex6, Zfp619, Wdr33, Cdh23, Ift70a1, Dpf2, Flcn, Mien1, Lss, C1qa, Thnsl2,
Rpl13a, Ccdc136, Slc43a2, Fads1, Nek6, Ppwd1, Grk2, Men1, Wars1, Dhx15, Slc6a5, Nde1, Nfia, Cybc1, Trmt10c, Ireb2, Ncs1, Tmem120b, Prpf4b, Rpl27a, Cpne7, Usp45, Echdc1, Tm9sf2, Dtwd1,
Ribc1, Ncaph2, Atg5, Ackr5, Slc25a40, Dipk1a, Clba1, Rab21, Dtl, Cbx2, Pou2f2, Irf2bp1, Cct6b, Inpp5f, Hnrnpk, Rps21, Rpe, Plin3, Cfl1, Ecsit, Lyz2, Mrpl42, Fam98c, Plcl2, Rtl8c,
Tst, Gspt2, Elf1, Ak4, Zfp937, Dus4l, Iqcb1, Pla2g15, Ube4a, Upf2, Sez6, Gm10190, Lmbr1l, Ndufb4, Neil3, Sec61a1, Mapk1, Pou2f1, Coro7, Gypc, Lynx1, Ywhae, Pbxip1, Bckdhb, Plcb3,
Pheta1, Kcnj11, Dnajc9, Gale, Ints13, Map1lc3b, 4933430I17Rik, Clasrp, Slco2b1, Kansl2, Rccd1, Dnajc13, Eps15l1, Ndufaf4, Pnpt1, Pnma1, Psmb2, Pdpn, Eno2, Brd4, Gata6, Usb1, Rnf145, Scd1, Tmem50a,
Ppcs, Fat1, Mff, Ghr, Dyrk1a, Ehmt1, Cul9, Sncaip, Sacs, Ubap2l, Tsn, Spmip8, Chst1, Usp42, Chordc1, Armcx3, Anapc1, Eif2s2, Serpinh1, Art1, Psmb3, Etv6, Arap3, Tbkbp1, Snrnp48,
Nfib, Zfp236, Neurl4, 5730507C01Rik, Aar2, Hmgn3, Obscn, Mok, Med20, Sntb2, Kcnn3, Psen1, Niban2, Son, Dnttip2, Dnajc17, Mapda, Sdcbp, Gm9955, Jmjd8, Septin1, Cdc40, Tmem169, Pfkp, Alkbh7,
Adat1, Rnf126, Gigyf2, Slc7a4, Usf3, Rb1, Ppp2r3a, Rcan1, Gcnt4, Thoc1, Lsm5, Gm10309, Zdhhc14, Herpud1, Apex1, Zswim7, Rbbp7, Slc60a2a, Mllt11, Wdsub1, Cstdc2, Gtf3c2, Gpn1, Aig1, Dhrs1,
Rab22a, Senp6, Mmp2, Srpx2, Zc3h10, Mad2l2, Lemd3, Irf2bpl, Lcn5, Ppa1, Prlr, Hmgcs1, Cox15, Tcf23, Rab1b, Pafah1b3, Zfp764l1, Clec12a, Pcmtd1, Rbck1, Ss18l1, Yars1, Cdkl2, Tnfrsf12a, Spi1,
Cdc73, Mrm2, Zbtb22, Ppp4c, Crtc3, Itm2a, Derl2, Gm29427, Fam120b, Mtap, Nsun6, Fundc2, Chmp5, Mgst3, Colq, Mapkapk2, Rasl10a, Six5, Tpi1, Ferry3, Sparc, Tbc1d31, H2ac13, Pkib, Cav1,
Myg1, Rabgef1, Zfp367, Cul3, Hspb8, Fbxo21, Fuca2, G430095P16Rik, E4f1, Rint1, Sema3d, Celf1, Nudt7, Rps6kb2, Psmc3ip, Slc44a3, Ddit4, Htr3a, C2, Insig2, C1qb, H2ac21, Septin9, Clec2d, Gpr176,
Kif16b, Rdh11, Crot, Slc7a3, Limk2, Ap3b1, Fcgr1, Traf5, Daam1, Zcchc9, Mov10l1, Abcb8, Dpm1, Ropn1l, Ctdspl2, Tmem94, Pwwp2b, Rnd3, Pkia, Sppl3, Smim13, Pnp, Eif3d, Zbtb16, Ndrg4,
Srsf7, Parp8, Nt5c, Cfap97, Ess2, Apeh, Tmed9, Rnf113a1, Wdr6, Rbm20, Efhb, Tubg1, Fndc1, Tanc1, Pmpca, Ago4, Gdnf, Camk2n2, Gna11, Retsat, Tmx4, Sobp, Lrrc2, Xkr8, Ecd,
Stab1, Psmf1, Pnisr, St3gal6, Fam13c, Tubg2, Usp33, Gm11627, Dlst, Ramp2, Arhgef16, Spred2, Abhd17c, Map3k9, Elmod2, Pgm2l1, Shisa5, Kdm5c, Cars1, Disp2, Elp1, Trmt9b, Ndufb9, Ogdh, Csf1r,
Nsf, Irak1bp1, Agap3, Retreg3, Acta2, Ythdc1, 9030624G23Rik, Btnl2, Uap1, Jazf1, Dtx1, Mroh5, Ttll8, Sertad4, Anpep, Ighmbp2, Plag1, Gpd1, Sdhaf4, Sftpb, Dnajb6, Pradc1, Pfdn4, Atg4c, Gstcd,
Sacm1l, Lemd1, Ankef1, Tcp11l2, Krtcap2, Spata7, Aldoa, Samd4, Zfp146, Fbxo45, Txndc11, Gask1a, Rfk, Lrrc42, Zbtb7b, Calcrl, Akirin1, Trp53rka, Atrnl1, Lcmt2, Nadsyn1, Zfp141, Tmub2, Egr2, Ttll1,
Coro2b, Adgrl3, Snrpd3, Tars1, Depdc1b, Rnf128, Gstm5, Mfge8, Vapa, Erg, Mtif3, Gle1, Ifrd1, Casp4, Tgfbr1, Tmem164, Mob1a, Clcn2, Ccdc83, Zfp263, Prdm12, Wdr77, Mdm4, Echs1, Gmps,
Coxfa4l2, Ect2, Coq7, Ccdc50, Zfp442, Loxl3, Ppp4r3b, Prkar2b, Otx1, Trim13, Pdhx, Megf8, Rsbn1, Dek, Cpeb1, Terf2, Cspp1, Dap, Lactb2, Hsd17b11, Cep152, Tbc1d7, Selenon, Fzd4, Zfyve27,
Fam209, Cfd, Dcbld2, Pdlim1, Magi1, Pepf, Golim4, Lrrc27, Magi2, Lilrb4a, Ifit3b, Eci2, Hs2st1, Lhx6, Tgfbrap1, Hspb3, Arv1, Card6, Ntn1, Yipf3, Ddb1, Zfp60, Pnpo, Pptc7, Hsd17b1,
Ets2, Elp3, Ubxn8, Rpl11, Trio, Haus4, Zfp319, Hmga2, Setd7, Ints6l, Smarcd3, Rbm18, Aspm, Ndufs3, Lpcat2, Pbdc1, Wdr31, Stap2, Nudt2, Cep97, Tpbg, Gamt, Zfp35, Foxc1, Nras,
Ppp1r3d, Ssh1, Polr2c, N4bp2l1, Cr1l, Hpdl, Aldh5a1, Cdk5r1, Ahnak2, Ms4a20, Ivns1abp, Zfp422, Ston2, Samd9l, Tet1, Uap1l1, Thap7, Commd7, Lgmn, Sdccag8, Myo1b, Ino80, Dmd, Ube2v1, Ptpru,
Rgp1, Anxa3, Wtip, Tas2r41, Cbfa2t2, Setd1a, Mrs2, Pex14, Plpp7, Col15a1, Eml4, Fam241a, Smyd5, Actn2, Slc9d1, Gmpr, Gabarap, Ptpra, Gtf2ird2, Ifitm10, H1f10, Snip1, Mtln, Slain2, Csk,
Abca7, Slc12a4, Trim12a, Tmem50b, Fbxl17, Gk5, Cngb1, Slc7a7, Dagla, Gm10964, Kyat3, Exoc6b, Rttn, Zfp609, Fbxo30, Ccdc90b, Epb41l4a, Lmod2, Mfsd2a, Ptprj, Dock11, Sh3gl1, Riox2, Arf3, Hells,
Ddx18, Gdap2, Bola3, Hrh3, Gadd45b, Bcorl1, Rps26, Ankrd40, Tnni3, Hip1, Cul4a, Dnajc30, Clybl, Klhl21, 2310022A10Rik, Odc1, Tbl1x, Ncapg2, Gm49342, Snx4, Snapc2, Arl8a, Arfgef3, Ptcd2, Abcd2,
Rab35, Bfar, Rbl1, Mcm6, Pgm1, Mrpl22, Thap12, Gab2, Vezt, Heg1, Prpf4, Ppm1f, Cnih2, Creg1, Usp31, Zfp385b, Tmed7, Srl, Rpl36a, Fadd, Traj18, Prkab2, Hoxc10, Dcaf15, Fam167b,
Uaca, Gm7008, Oaf, Gstt3, Slc66a3, Cct8, Foxh1, Cd40, Commd4, Rbm6, Sqle, Macroh2a1, Mus81, Fbxl18, Ap3m1, Ndufa6, Xndc1, Rnf113a2, Zscan25, Cct7, Prxl2c, Igfbp6, Baz1a, Dyrk1b, Fip1l1,
Tmem143, Map3k4, Acsl4, Sh2b2, Strip2, Rad51c, Edem2, Grep1, Pdlim2, Manf, Map3k1, Hmgn2, Zswim1, Tecrl, Gls2, Wdr83os, Srfbp1, Sde2, P2rx4, Nudt18, Lpxn, Elovl1, Atp8b2, Pak1ip1, Slc16a8,
Paxbp1, Serpinb6a, Rchy1, Hsd17b10, Cnksr1, Pde4a, Aen, Cdc37l1, Sympk, Rngtt, Cdc6, Emilin1, Sec22a, Cwc15, Bdp1, Ttc28, Fam181b, Pcna, Lman2, Rwdd1, Wdr5, Mageb3, Txndc12, Spred3, Ltbp2,
Rnf141, Tysnd1, Ilkap, Bcl2l11, Fnbp4, Ccdc86, Srxn1, Rdh14, Elavl1, Tmem255b, Myh7, Lypla2, Zfp354c, Ap3d1, Stox1, Nsmce4a, Ush2a, Etaa1, Prdm16, Cbr3, Cops2, Mier3, Hadh, Ric1, Ptpn12,
Tardbp, Agt, Med24, Pmm2, Myo1g, Slc38a12, Pcdh12, Gbp2, Selenot, Fbxo5, Dkk3, Drg1, Nfyc, Taf1, Maged2, Ptpn22, Tsen2, Ech1, Mtnd1, Bik, Il34, Ovol2, Taf1a, Cacng2, Rabepk,
Fam110d, Oas1c, Lix1, Hycc2, Fras1, Med18, Mrpl49, Arhgap27, Strn4, Vps33a, Lrrc58, Tango6, Prnd, Ptprm, Tomm70a, Uxt, Evi2b, Fgf9, Mks1, Rpl31, Abca6, Lactb, Sult6b1, Cat, Uba52,
Med12, Nup93, Rasgef1c, Zfp82, Map3k12, Plaat3, Kat2b, Gm5464, Naa16, Uros, Dennd6b, AW554918, Cert1, Psmg3, Tifa, Hnrnpul2, Lhx4, Fam220a, Ing2, Ccdc106, Pomt1, Syn3, E2f5, Tyrobp, Rnf114,
Cox6a1, Lsm1, Nenf, Cebpa, Artn, Dnajc16, Cep120, Dlx5, Tle2, Alkbh2, Lman1, Il3ra, Camkv, Popdc3, Tfap4, Lsg1, Spock2, Ppp1r3c, Slc66a2, Lrsam1, Rps20, Scarf2, Egln3, Sh3bp4, Rrm2b,
Sfi1, Ywhaq, Tmem71, Fam13b, Cfap45, Tnrc18, Tefm, Necap2, Zfp647, Rps2, Rps12, Dhodh, Bcl10, Shprh, Vldlr, Cyp4f17, Cldn34c1, Sox9, Dnhd1, Map3k10, Trim21, Lipa, Vps72, Ccpg1, Gatd1,
Marchf3, Plekha1, Zfand2a, Jtb, Esrrg, Atad2, Ptgs2, Ttll11, Csrp1, Pdss1, Synj1, Postn, Sptan1, Nrarp, Por, Erlin2, Unc13a, Aldh3a2, Fam171b, Gm28041, Cutal, Bphl, Coq4, Timcc, Rrp1b,
Map4k3, Bsn, Galnt15, Snx19, Ccl4, Clcn7, Idh3g, Cnih3, Ube2j1, Ipo7, Bub3, Lsm14b, Trappc2, Wdr81, Gucy1a1, Pop4, Rexo4, Spout1, Ubxn2b, Dctn2, Pmp22, Mmp15, Ak5, Arhgef26, Urgcp,
Chaf1a, Mideas, Timm23, Telo2, Gm42791, Pcdh1, Fam227a, Map4k5, Aff4, Fbxo33, Isoc1, Samd8, Ankrd42, H2ac25, Rab3d, Dusp8, Plcb4, 7530416G11Rik, Drosha, Sema4b, Cstf3, Hyi, Nbr1, Kmo, Stk25,
Lins1, Ankrd37, Nisch, Zfp606, Grpel1, Arhgap33, Cpt1b, Oser1, Cd53, Nlrp10, Ttpal, Mib1, Ptpn18, Yy2, Tlk1, Acd, Etv1, Frg2f1, Setbp1, Chpf, Or2at4, Fbxo8, Kcnh6, Fbxo7, Slc46a1,
Opn1sw, Psmd12, Hcrtr1, Col4a5, Dcaf1, Gsdmd, Xiap, Acap2, Gsk3a, Ticam2, Snx2, Zfp276, Gngt2, Ccdc146, Pdzd7, Gm42669, Dyrk3, Tspan31, Anapc7, A330017A19Rik, Mif, Bnip3l, Timp3, Lfng, Nsmce2,
Dbil5, Pabpc6, Psmb10, Tpgs1, Kdm4a, Cuedc1, P4ha1, Gtf2h1, Smg9, Wdr93, Nudt8, Adamts9, Chmp3, Psmd2, Dcp1b, Anxa1, Dhx36, Numb, Eftud2, Hexim1, Park7, Tubb3, Clec14a, Ccnd2, Dennd1c,
Tcf7, Pink1, Stard4, Coq5, Gm10645, Reep5, Syvn1, Ash2l, Ankrd28, Aak1, Ttll4, Tmtc1, C3ar1, Ermp1, Acot2, Mtnr1a, Mrps24, Ankrd39, Trap1a, Nkiras1, Sugt1, Urod, Ercc6l2, Lonrf3, Itm2b,
Coa7, Masp1, Tent5a, R3hdm1, Efna1, Pmepa1, Kyat1, Exoc3, Calhm5, Stambp, Paqr4, Foxred1, Dcaf12, Alkbh1, Dda1, Insr, Fam171a2, Galc, Ch25h, Fbxl5, Gpn2, Ccnj, Cd300lf, Mapk8, Kcng2,
Slit3, Mapk8ip2, Tmem8b, Batf, Syce1, Zpbp, Sf1, Rbks, St13, Litaf, Ctps2, Flii, Nlrc3, Ugp2, Ddx49, Zfp703, Znhit6, Aldh9a1, Sdk1, Abhd3, Spata33, Galns, Retreg1, Arf4, Cd300c2,
Otud4, Irs1, Eef1d, Snx21, Nsun2, Dock4, Arrdc1, Qng1, Chd7, Gpx4, Zmynd15, Cystm1, Tango2, Dennd11, Zng1, 4930408O17Rik, Phactr1, Nhsl1, Mettl22, Fancd2, Hebp1, Sptssa, Setd3, Cnot6, Nampt,
Smc3, Lysmd1, Thap1, Slc35a5, Ctnnb1, N4bp2l2, Tubgcp6, C1galt1c1, Cdc27, Tmem252, Rmnd5a, Hint1, Sstr2, Cox7a2, Vezf1, Mroh3, Zmat2, Fibp, Abcb4, Elmo2, Ergic2, Zfp653, Smim12, Coq10b, Wbp1,
Ppp1r36dn, Tfpi2, Fam135a, Cyp4b1, Adss1, Zdhhc21, Zcchc24, Khdc4, Dynlt1, Mpp3, Ndufaf3, Zfp202, Atg4d, Mdfi, Hsp90aa1, Slc39a1, Mgmt, Bet1, Ftsj3, Pwwp3a, Rnh1, Pyroxd2, Stxbp4, Fgd2, Pik3r1,
Stat3, Polr2g, Timp2, Kif18b, Tbc1d22a, Cycs, Cep164, Siah1b, Lrrc56, Uba3, Rasl12, H1f5, Plpbp, Syngap1, Zbtb35, Ctnnbl1, Vasn, Ero1b, Lbr, Nipa2, Clock, 4921504E06Rik, Tmem62, Snai1, Lsm12,
Tatdn3, Phf8, Fanci, Arhgap4, Sdhc, Fam120c, Cyria, Zfp706, Gga1, Nrg2, Osbpl2, Ssx2ip, Arhgef2, Efcab14, Vipr2, Rab11fip4, Tbpl1, Gm10160, Cyren, Or6d15, Senp5, Gpatch3, Cep112, Mfn1, Klc2,
Exosc8, Dnase2a, Isyna1, Pelp1, Alg11, Igf2bp2, Pxmp2, Ube2e1, Fxyd6, Zfp423, Scrt1, Pot1a, Lrpap1, Specc1, Fbxo42, Polr3b, Ank2, Hemk2, Pabpn1, Tubb4b, Slc4a2, Lpar1, Flvcr1, Amigo1, Evi5l,
Dync2h1, Tmbim4, Snrpd2, Lemd2, Ccser1, Ctss, Zdhhc16, Brsk2, Mtf1, Mgat3, Fbxo28, Smtn, Saal1, Gtf2a1, Riox1, Lpcat4, Flna, Psmd7, Tg, Plxna4, Traip, Cdc42ep4, Mtch1, Arhgef15, Exosc5,
Katnal2, Casz1, Rflnb, Rhbdd1, Fahd2a, Plk1, Amz2, Dock1, Sh3glb1, Ppig, Gemin2, Zfp961, Ngdn, Klhl5, Pla2g2e, Thg1l, Atp6v1e1, Zfp707, Pcyt2, Csf1, Baz2a, Ssc4d, Cenpl, Gm10762, Pex13,
Hepacam2, Rab3b, Ptk2, Ppp1r3e, Mospd3, Mnt, Galk2, Lmna, Elmo1, Dhrs7b, Ipo9, Zswim6, Gm28043, Ptbp1, Brf1, Apobec2, Syk, Hr, Preb, Olr1, Slc5a3, Qki, Ube4b, Abhd18, Eif4g1,
Fmn1, Elac1, Vdac3, Retreg2, Upf3a, Akap10, Elovl6, Fggy, Wipf1, Adgrg1, Josd1, Dnah17, Dhx58, Mrps27, Ado, Slc25a27, Rnase4, Glis2, Cstad, Phax, F10, Lrch3, Tigar, Tmem59, Pygo1,
Mief1, Pls1, Iftap, Lmtk2, Cacnb2, Commd1b, Pdk1, Npm1, Spns3, Thap2, Gm37988, Bbs7, Socs3, Msl2, Wars2, Hbegf, Dnal1, Efhd1, Jam3, Mak16, Fv1, Gtpbp3, Nfu1, Fam221a, Dcaf7,
Tada1, Nrp2, Foxp2, Mipep, Gm10715, Scd2, Slc10a7, Dmac1, Skil, Calr3, Mpc2, Ankmy2, Plekha3, Trmt112, Nono, Ppp1r27, Dglucy, Wdr46, Erfe, Exo1, Nedd8, Atxn7l2, Zfp316, Fgd4, Ppip5k1,
Zfp24, 9530068E07Rik, Ppia, Zc3h8, Nr1d2, Wdr37, Tecpr2, Cby1, Mmgt1, Gm28042, Atp6v1a, Cd1d1, Rreb1, Nradd, Gsn, Acer2, Susd2, Rela, Crim1, Efr3a, Zdhhc17, Cttnbp2, Mcph1, Slc35c1, Ppil6,
Rgs19, Ehmt2, Rps6kc1, H2-T23, Ly86, Zfp119b, Psme1, Camta2, Atp5pf, Pank3, Tcl1, Islr, Pde1b, Fcer1g, Sco1, Ca2, Ywhah, Adgrb2, Tmem217, Rps8, Actl6a, Map7, Fbxo17, Hmgcs2, Naa35,
Hars1, Gpx8, Llgl2, Pld4, Slc38a10, St8sia5, Stxbp5, Fancb, Arl5a, Mars1, Asxl2, Rtkn, Fuz, Lzts3, Knl1, Ppp3r1, Ubr4, Gnai3, 3425401B19Rik, Aoc3, H2bc12, Kpna2, Ccdc87, Zfp260, Nup58,
Adhfe1, Akt3, Fhip1b, Tlx2, Spink10, Llgl1, Cd320, Btbd2, Six1, Rpl26, Gm14401, Mesp2, Slc6a9, Ccl5, Csnk1d, Rfx3, Cog4, Spry1, Slc22a21, Ckb, Traf3ip3, Mysm1, Prorsd1, Heatr6, Usp53,
Arhgef39, Fastkd3, Dnm1, Abtb3, Dcn, Aldh2, Fam174a, Xpo7, Hdac10, Apex2, Tmem167, Rabif, Qser1, Tnni1, Psap, Uchl5, Srsf6, Usp26, Limk1, Alas1, Wdr1, Pcm1, Zfp595, Bcap31, Rps10,
Ddx6, Crygn, Cd74, Set, Kifap3, Chpt1, Ddx51, Aspn, Cox7b, Dpt, Cep19, Gm10300, Mdh2, Pomp, Sec23b, Kcns3, Gnptab, Pigh, Gm5460, Myo18a, Pccb, Ano6, Dpm3, S100a13, Gm9821,
Zfp111, Dync1li1, Elp5, Gpc6, Trbj2-4, Cd300a, Acvr2a, Otub1, Sh3tc1, Wdr91, Tbc1d10c, S100a1, Sorcs2, Kdm6a, Kcnk5, Atp6v1d, Mplkipl1, Atf3, Tdp1, Cap2, Zfp1006, Fgfrl1, Mto1, Pik3cg, Kazn,
Fbxw4, Gm20441, Fhl3, Cul5, Gpr108, Psip1, Cdk2ap1, Paox, Galnt10, Usp11, Nlrp3, Cox7a1, Tsc22d3, Aste1, Zmym6, Galk1, Eps8l1, Trpv2, Zfp12, Trim36, Manbal, Eml6, Tyw3, Krtap10-31, Scg2,
Lrrc8c, Grem2, Mdn1, Pacs1, Rpusd2, Trp53bp2, Mdp1, Cfap20, Paqr6, Sox4, Ints14, Relb, S100pbp, Prpf40a, Rcc2, Cd151, Kmt5a, Nckap5, Cage1, Rpn1, Spsb3, Mthfs, Adgra3, Lnpk, Gm20479,
Cc2d1a, Edf1, Creb1, Cdc42se1, Pkd1, Hat1, Rxrb, Neil2, Polr1has, Ska2, Bbs5, Tmsb10, Tdh, Ufm1, Yipf5, Ilk, Fn3krp, Ahsa1, Pgam2, Epb41, Rlf, Mrps9, Prpf3, Lcor, Lyrm7,
Trim55, Rps6kb1, Pfas, Fbxl15, Stk32c, Myo5a, BC025920, Htatsf1, Aunip, Mrc2, Reck, Zfp335, Cdkn3, Tcf7l2, Rhno1, Ly96, Nsun7, Rnf220, Ubl5, Sfxn4, L3mbtl3, Cnot3, Carinh, Bnc2, Xrn2,
Tenm2, Fign, Slc49a3, Bag1, Notch4, Mycl, Sh2b3, Trir, Fbxo40, Adra2b, Septin8, Tmem106c, Lmf1, Il10ra, Dffb, Zc3h13, Tle6, Cfap97d1, Cdr2l, Coa6, Fastkd1, Trpm4, Lrch1, Ndrg3, Catspere2,
Ggcx, Pcid2, Fhl4, Pik3r2, Brd8, Afap1, Slc12a8, Rbm22, Clasp1, Plch1, Glcci1, Pgap1, Ell2, Ppp2r1a, Wnt11, Kcnh2, Batf2, Cenpc1, Slc25a51, Dixdc1, Pcdh17, Tfeb, Ppp6c, Pcsk7, Tfip11,
Has3, Glis3, Peg3, Cwc27, Arrb1, Odad4, Mgll, Mecom, Mettl24, Ppp1r12c, Cnp, Casp6, Acly, Eif3a, Ccnt2, Trpc1, Cyb5r1, Zfp334, Utp14a, Rbm4, Ska3, Gnaq, Trub1, Srprb, Zfp418,
Farsa, Ccnb2, Glud1, Map1s, Gabrb3, Maf1, E130114P18Rik, Lrtm1, Foxq1, Oip5, Kctd7, Osgep, Syne2, 9130008F23Rik, Klhdc9, Srrt, Fam184a, Rapsn, Rsph3b, Pigw, Irx2, Pter, Nfxl1, Sp110, Chrna2,
Phpt1, Gmds, Ctsh, Slc44a1, Mctp1, Rnf6, Erln, Smim5, Otulinl, Stam2, Btbd8, Ly6c1, Gsta4, Gpx3, Ogfr, Klhl28, Epha2, Hectd2, Ifrd2, Synj2, Ccdc85c, Ccno, Bmper, Tspan3, Uqcrb,
Rps23rg1, Surf6, Ccdc62, Iba57, Lsr, Rilp, Greb1, Sh3bgr, Dusp12, Zfp784, Rsrc1, Tmem63a, Rbm3, Gm28036, Gapvd1, Pold2, Tor1a, Cdo1, Aqp9, Ift88, Garin3, Zfp473, Dnajc7, Hexa, Gpc2,
Ring1, Zkscan1, Adap1, Rbbp8, Plcl1, Gsto1, Fdft1, Arsg, Rasl2-9, Tra2a, Smap1, Slc8a2, Gm9776, Ei24, Tbl3, Prnp, Msl3, Cd2bp2, Fzd3, Tmc4, Gfod2, Heyl, Brpf3, Glt28d2, Slc12a2,
Mat2a, Pafah1b2, Elf3, Trpc3, Id2, Zfp623, Cyp4v3, Bag5, Nop16, Abhd16a, Akap8, Rpl22l1, Rgs16, Blm, Pcgf3, Axdnd1, Rps27, Dock8, Dcbld1, Plscr4, Rdm1, Fetub, Tsku, Mzf1, Atp5f1e,
Yipf7, Zfp820, Ddhd1, Cmpk1, Dpp3, Faap20, Cops4, Eif4a1, Gpr85, Lpcat3, Gfus, Fhip2b, Atg9a, Dlc1, Alg5, Kcne2, Zbtb40, Amot, Tvp23b, Snrnp40, Atmin, Ccdc92, Llph, Aimp2, Rgs3,
Uqcc4, Trpm5, Prorp, Slc75a1, Mypop, Nmd3, Helq, Zfr, Speg, Zc3h12a, Ldha, Pdcd4, Cct5, Mtm1, Mrpl52, Gabbr1, Map4k1, Med19, Rbm39, Mboat2, Gm42957, Rnf43, Ccdc122, Sparcl1, Setd6,
Aqp1, Lrba, Ccnf, Kif11, Pdap1, Maml2, Itga7, Myorg, Cspg4, Cnr2, Rnf167, Wwtr1, Zfp248, Qtrt1, Vkorc1l1, Lypla1, Myrip, Ccng1, Pirt, Aco2, Eef1akmt1, Rnaseh2c, Ftcd, Tbc1d10b, Ccs,
Fdx1, Toe1, Cers2, Marchf7, Tnfsf13, Dpp9, Oxsr1, Taf5, Hc, Cenpn, Itga2, Fermt3, Aard, Fam185a, Ash1l, Cfh, Scyl3, Orai1, Pggt1b, Anks1, Tbc1d13, Kansl3, Dapk3, Slc25a5, Sharpin,
Runx1t1, Srsf5, Lrig3, Dcaf10, Ddx39a, Tollip, Gramd1b, Ccn4, 1810024B03Rik, H2ac7, Zhx2, Gm26920, Rrm1, Fbxo34, B4galt5, Pprc1, BC034090, Fam98b, Iqsec1, Cdc42se2, Wasl, Csdc2, Lrrc3, Il1b, B3gnt8,
Ppp1r15a, Ephb6, Fh1, Ccdc74a, Ran, Cachd1, Hnrnpa1, Ebf3, Eid1, Leng8, Celf4, Nsdhl, Hrct1, Mrpl37, Nrf1, Ndfip1, Timm44, Fbxl19, Eral1, Lgals1, Tasor, Rnf19b, Gm10961, Tacc1, Cdc23,
Acsm5, Rap1b, Rmdn1, Rnf144b, F2rl1, Zfyve9, Specc1l, Rpsa, Fbxo4, Pogk, Nfkb2, Pakap, Cebpzos, Zfp219, Zfp954, Sidt2, Nadk2, Rhebl1, Dhx9, Zwint, Mia3, Slc9a5, Mfap5, Pdgfa, Clec16a,
Rab7, Arhgap42, Cep55, Tspo, Samd5, Dusp14, Wipf3, Tmem60, Pafah2, Cracd, Cript, Tmem219, Gipr, Abcf2, Nudt14, Fmc1, Mthfd2, Actrt3, Paip2, Zc3h12b, Babam1, Senp3, Diaph2, Tns2, Aebp2,
Gm14418, Alpk2, Plekhb1, Ptpn13, Pcolce2, Cped1, Txnrd2, Alpl, Clcn6, Mt1, Lsm3, Golga4, Atrn, Bop1, Ccl3, Atp10a, Iqgap1, Ppil4, Wdr26, Pfkl, Ddx1, Serf1, Kif5b, Ercc1, Ddah1,
F2rl3, Plcg2, Bloc1s5, Usp47, Plekhh1, Tmem176b, Napepld, Cuta, Ang, Cdc26, Tfb1m, Arl13b, Dok5, Phka1, Spice1, Sh3bgrl2, Isy1, Spryd7, Yipf1, Lyzl4, Tlk2, Rps24, Prr7, Pla2g4a, Thop1,
Rarres2, Zbtb6, Safb, Suclg1, Vgll3, Naaa, Slc35e2, Sptlc2, Abitram, Poglut3, Antkmt, Atp5mj, Sdc1, Abcd1

Transcription factor: Gtf2b (general transcription factor IIB)
